GO term: positive regulation of fatty acid oxidation
Species: Gallus gallus
Database: Gene Ontology annotations
Description: Any process that activates or increases the frequency, rate or extent of fatty acid oxidation.
Identifier: GO:0046321
Synonyms: up regulation of fatty acid oxidation; up-regulation of fatty acid oxidation; upregulation of fatty acid oxidation
Parent terms: is a positive regulation of fatty acid metabolic process; is a regulation of fatty acid oxidation
Regulates: positively regulates fatty acid oxidation
Child terms with annotated genes: positive regulation of fatty acid beta-oxidation (5)
Aspect: biological process
Evidence codes: IEA electronic annotation

Genes annotated directly (2):
- MLYCD (malonyl-CoA decarboxylase): involved in, IEA
- PPARA (peroxisome proliferator activated receptor alpha): involved in, IEA

Further genes annotated to more specific terms (5):
- A0A8V0YJ50
- ABCD2 (ATP binding cassette subfamily D member 2)
- LOC101750560 (uncharacterized LOC101750560)
- LOC107051846 (uncharacterized LOC107051846)
- TWIST1 (twist family bHLH transcription factor 1)
